# cholest-5-ene-3-beta,7-alpha-diol 3-beta-dehydrogenase activity

Organism: Bos taurus
Source: Gene Ontology annotations
Aspect: molecular function
Evidence codes: IEA electronic annotation

Catalysis of the reaction: NAD+ + 7-alpha-hydroxycholesterol = NADH + H+ + 7-alpha-hydroxycholest-4-en-3-one.

Genes annotated directly (1):
- HSD3B7 (hydroxy-delta-5-steroid dehydrogenase, 3 beta- and steroid delta-isomerase 7): enables, IEA

Identifier: GO:0047016
Parent terms: is a oxidoreductase activity, acting on the CH-OH group of donors, NAD or NADP as acceptor
